Relations of Homo sapiens ZNF668 in MSigDB transcription factor motif sets, through Pathway Commons

ZNF668 has its expression controlled by ELF1; ELK1; ETS2; ETV7; GABPA; GABPB2; HNF1A; LEF1; MAZ; NRF1; PAX2; REPIN1; SOX5; SOX9; SP1; SRY; TCF12; TFAP4; YY1; ZBTB14.